Organism: Rattus norvegicus
Source: SMPDB, Enrichment Map gene sets
Note: members projected from human orthologs

Genes (5):
- Pc (pyruvate carboxylase)
- Gpt (glutamic--pyruvic transaminase)
- Agxt (alanine--glyoxylate aminotransferase)
- Mpc1 (mitochondrial pyruvate carrier 1)
- Aars2 (alanyl-tRNA synthetase 2, mitochondrial)

Pathway: Alanine Metabolism
Identifier: SMP0000055
